Organism: Homo sapiens
Source: Enrichr library Orphanet Augmented 2021
Set type: genes associated with a disease
Resource: http://www.orphadata.org/

Genes (102):
- ALOX5AP (arachidonate 5-lipoxygenase activating protein)
- APOBR (apolipoprotein B receptor)
- ARHGAP45 (Rho GTPase activating protein 45)
- ARPC1B (actin related protein 2/3 complex subunit 1B)
- ATP5F1E (ATP synthase F1 subunit epsilon)
- ATP6V0B (ATPase H+ transporting V0 subunit b)
- BATF (basic leucine zipper ATF-like transcription factor)
- BIN2 (bridging integrator 2)
- BLOC1S1 (biogenesis of lysosomal organelles complex 1 subunit 1)
- C19orf38 (chromosome 19 open reading frame 38)
- CCDC12 (coiled-coil domain containing 12)
- CCDC28A (coiled-coil domain containing 28A)
- CD300A (CD300a molecule)
- CD48 (CD48 molecule)
- CD52 (CD52 molecule)
- CD53 (CD53 molecule)
- CHMP4A (charged multivesicular body protein 4A)
- CIB1 (calcium and integrin binding 1)
- CKLF (chemokine like factor)
- CNPY3 (canopy FGF signaling regulator 3)
- CORO1A (coronin 1A)
- COX14 (cytochrome c oxidase assembly factor COX14)
- COX4I1 (cytochrome c oxidase subunit 4I1)
- COX5B (cytochrome c oxidase subunit 5B)
- COX6B1 (cytochrome c oxidase subunit 6B1)
- CYB561D2 (cytochrome b561 family member D2)
- CYBC1 (cytochrome b-245 chaperone 1)
- DEF6 (DEF6 guanine nucleotide exchange factor)
- DOK2 (docking protein 2)
- DPEP2 (dipeptidase 2)
- FAU (FAU ubiquitin like and ribosomal protein S30 fusion)
- GMFG (glia maturation factor gamma)
- GSTK1 (glutathione S-transferase kappa 1)
- HCST (hematopoietic cell signal transducer)
- HIGD2A (HIG1 hypoxia inducible domain family member 2A)
- ICAM3 (intercellular adhesion molecule 3)
- IFI30 (IFI30 lysosomal thiol reductase)
- IGFLR1 (IGF like family receptor 1)
- IL10RB (interleukin 10 receptor subunit beta)
- JTB (jumping translocation breakpoint)
- KRTCAP2 (keratinocyte associated protein 2)
- LAMTOR2 (late endosomal/lysosomal adaptor, MAPK and MTOR activator 2)
- LAMTOR4 (late endosomal/lysosomal adaptor, MAPK and MTOR activator 4)
- LSM10 (LSM10, U7 small nuclear RNA associated)
- LY86 (lymphocyte antigen 86)
- MED11 (mediator complex subunit 11)
- MIF4GD (MIF4G domain containing)
- MSRB1 (methionine sulfoxide reductase B1)
- MTHFS (methenyltetrahydrofolate synthetase)
- MTMR14 (myotubularin related protein 14)
- NCF1 (neutrophil cytosolic factor 1)
- NCF1B (neutrophil cytosolic factor 1B (pseudogene))
- NCF1C (neutrophil cytosolic factor 1C (pseudogene))
- NCF4 (neutrophil cytosolic factor 4)
- NDUFA2 (NADH:ubiquinone oxidoreductase subunit A2)
- NDUFA3 (NADH:ubiquinone oxidoreductase subunit A3)
- NKG7 (natural killer cell granule protein 7)
- NOSIP (nitric oxide synthase interacting protein)
- NUDT22 (nudix hydrolase 22)
- OAZ1 (ornithine decarboxylase antizyme 1)
- PET100 (PET100 cytochrome c oxidase chaperone)
- POLD4 (DNA polymerase delta 4, accessory subunit)
- PRR13 (proline rich 13)
- PSMB10 (proteasome 20S subunit beta 10)
- PSMB9 (proteasome 20S subunit beta 9)
- PSME1 (proteasome activator subunit 1)
- PSME2 (proteasome activator subunit 2)
- PTPN6 (protein tyrosine phosphatase non-receptor type 6)
- RAB24 (RAB24, member RAS oncogene family)
- RAB4B (RAB4B, member RAS oncogene family)
- RGS19 (regulator of G protein signaling 19)
- RHOG (ras homolog family member G)
- RNASE6 (ribonuclease A family member 6)
- RNASEK (ribonuclease K)
- RNASET2 (ribonuclease T2)
- S1PR4 (sphingosine-1-phosphate receptor 4)
- SDHAF2 (succinate dehydrogenase complex assembly factor 2)
- SERF2 (small EDRK-rich factor 2)
- SFT2D1 (SFT2 domain containing 1)
- SIGIRR (single Ig and TIR domain containing)
- SMDT1 (single-pass membrane protein with aspartate rich tail 1)
- SSR4 (signal sequence receptor subunit 4)
- SURF1 (SURF1 cytochrome c oxidase assembly factor)
- SYNGR2 (synaptogyrin 2)
- TALDO1 (transaldolase 1)
- TIPE2 (TNF alpha induced protein 8 like 2)
- TMBIM4 (transmembrane BAX inhibitor motif containing 4)
- TMC8 (transmembrane channel like 8)
- TMEM219 (transmembrane protein 219)
- TRADD (TNFRSF1A associated via death domain)
- TRAPPC6A (trafficking protein particle complex subunit 6A)
- TYROBP (transmembrane immune signaling adaptor TYROBP)
- UBA52 (ubiquitin A-52 residue ribosomal protein fusion product 1)
- UBL5 (ubiquitin like 5)
- UQCR11 (ubiquinol-cytochrome c reductase, complex III subunit XI)
- UXT (ubiquitously expressed prefoldin like chaperone)
- VAMP8 (vesicle associated membrane protein 8)
- VPS28 (VPS28 subunit of ESCRT-I)
- VRK3 (VRK serine/threonine kinase 3)
- WAS (WASP actin nucleation promoting factor)
- WDR83OS (WD repeat domain 83 opposite strand)
- ZFAND2B (zinc finger AN1-type containing 2B)

Gene set: Cystic leukoencephalopathy without megalencephaly ORPHA:85136
